Organism: Xenopus laevis
Source: Alliance of Genome Resources disease annotations
Further genes annotated only to more specific terms: 361
Evidence codes: IEA electronic annotation

Associated genes (7):
- cdk5.L (cyclin-dependent kinase 5 L homeolog): implicated via orthology, IEA based on CDK5 (Hsa)
- hnrnpl.L (heterogeneous nuclear ribonucleoprotein L L homeolog): marker via orthology, IEA based on HNRNPL (Hsa)
- hnrnpl.S (heterogeneous nuclear ribonucleoprotein L S homeolog): marker via orthology, IEA based on HNRNPL (Hsa)
- pcdh1.L (protocadherin 1 L homeolog): marker via orthology, IEA based on PCDH1 (Hsa)
- pcdh1.S (protocadherin 1 S homeolog): marker via orthology, IEA based on PCDH1 (Hsa)
- tert.L (telomerase reverse transcriptase L homeolog): implicated via orthology, IEA based on TERT (Hsa)
- top2a.L (DNA topoisomerase II alpha L homeolog): marker via orthology, IEA based on TOP2A (Hsa)

Disease: brain cancer
A central nervous system cancer that is characterized by the growth of abnormal cells in the tissues of the brain.
Identifier: DOID:1319
Synonyms: brain cancers; brain neoplasm, adult; cancer of brain; malignant brain tumour; malignant primary brain neoplasm; malignant primary brain tumor
Parent terms: is a central nervous system cancer; is a Brain Neoplasms
Child terms with annotated genes: brain glioma (29); supratentorial cancer (233); atypical teratoid rhabdoid tumor (2); high grade glioma (298); germinoma (50); infratentorial cancer (25)
